# aggressive NK-cell leukemia

Organism: Rattus norvegicus
Source: Alliance of Genome Resources disease annotations
Evidence codes: IEA electronic annotation

A leukemia that is characterized by the systemic proliferation of NK cells closely associated with Epstein-Barr virus and that is located in the peripheral blood, bone marrow, liver, and spleen.

Associated genes (2):
- Stat5b (signal transducer and activator of transcription 5B): implicated via orthology, IEA based on STAT5B (Hsa)
- Tp53 (tumor protein p53): implicated via orthology, IEA based on tp53 (Dre)

Identifier: DOID:1035
Synonyms: aggressive NK-cell leukaemia; large granular lymphocyte leukemia, NK-cell type; natural killer cell leukaemia; natural killer cell leukemia
Parent terms: is a cell type cancer; is a lymphoid leukemia; is a leukocyte disease
